# PML body organization

Organism: Canis lupus familiaris
Source: Gene Ontology annotations
Aspect: biological process
Evidence codes: IEA electronic annotation

A process that is carried out at the cellular level which results in the assembly, arrangement of constituent parts, or disassembly of PML bodies, a class of nuclear body; they react against SP100 auto-antibodies (PML = promyelocytic leukemia).

Genes annotated directly (2):
- HABP4 (hyaluronan binding protein 4): involved in, IEA
- PML (PML nuclear body scaffold): involved in, IEA

Identifier: GO:0030578
Synonyms: PML body organisation
Parent terms: is a nuclear body organization
